Disease: Monogenic diabetes
Species: Homo sapiens
Database: DisGeNET, all sources
UMLS: C3888631
Class: Disease or Syndrome

Score 0.3 or more (16):
HNF1A HNF4A GCK INS LMNA KCNJ11 HNF1B PDX1 ABCC8 GATA6 INSR NEUROD1 KLF11 BLK PAX4 PPARG

Score 0.1 to 0.3 (4):
MC4R BSCL2 INS-IGF2 HNRNPUL2-BSCL2

Score below 0.1, mostly text-mined (10):
SLC19A2, BCL2A1, CEL, GAD1, GCKR, HLA-DRB1, TCF7, G6PC2, GLIS3, DIP
